Abnormal facial skeleton morphology
Homo sapiens, Human Phenotype Ontology gene annotations

An abnormality of one or more of the set of bones that make up the facial skeleton.

Identifier: HP:0011821
Synonyms: Abnormality of facial skeleton; Anomaly of facial skeleton
Parent terms: is a Abnormal skull morphology
Child terms with annotated genes: Abnormal paranasal sinus morphology (202); Craniofacial asymmetry (7); Craniofacial hyperostosis (28); Craniofacial osteosclerosis (16); Abnormal zygomatic bone morphology (257); Abnormal jaw morphology (1231); Aplasia/Hypoplasia of facial bones (57); Sphenoid wing dysplasia (1)
Further genes annotated only to more specific terms: 1448

Genes with this phenotype in their diseases (3):
- GNAS (GNAS complex locus): McCune-Albright syndrome (ORPHA:562, frequent)
- MTHFR (methylenetetrahydrofolate reductase): Isolated exencephaly (ORPHA:563612, occasional)
- VANGL2 (VANGL planar cell polarity protein 2): Isolated exencephaly (ORPHA:563612, occasional)
